Organism: Homo sapiens
Source: Alliance of Genome Resources disease annotations
Evidence codes: IAGP association of genotype and phenotype; IEA electronic annotation

Associated genes (6):
- CAPN11 (calpain 11): implicated via orthology, IEA based on CalpB (Dme)
- CAPN12 (calpain 12): implicated via orthology, IEA based on CalpB (Dme)
- CAPN1 (calpain 1): implicated, IAGP | implicated via orthology, IEA based on CalpB (Dme)
- CAPN8 (calpain 8): implicated via orthology, IEA based on CalpB (Dme)
- CAPN3 (calpain 3): implicated via orthology, IEA based on CalpB (Dme)
- CAPN2 (calpain 2): implicated via orthology, IEA based on CalpB (Dme)

Disease: hereditary spastic paraplegia 76
A hereditary spastic paraplegia that has material basis in mutation in the CAPN1 gene on chromosome 11q13.
Identifier: DOID:0110821
Synonyms: autosomal recessive hereditary spastic paraplegia-76; autosomal recessive spastic paraplegia 76; autosomal recessive spastic paraplegia type 76; spastic paraplegia-76; SPG76; spinocerebellar ataxia, CAPN1-related
Parent terms: is a autosomal recessive disease; is a hereditary spastic paraplegia
